Organism: Homo sapiens
Source: Enrichr library GeneSigDB
Set type: gene signatures transcribed from tables of published papers
Resource: https://pubmed.ncbi.nlm.nih.gov/22110038/

Genes (242):
ABCC3 AC046176.2 ACOX2 AGAP11 AGAP3 AGFG1 AGO2 AK2 AL132777.1 AMFR ARHGDIB ARNT2 ASF1A ATP6AP1 AURKA BAG4 BIRC5 BLVRA BRCA1 BTF3P12 BUB3 CASP1 CASP3 CASP7 CBR4
CCNG2 CCNH CD38 CD3D CD58 CD59 CDC123 CDC6 CDH1 CDH3 CDK1 CDKN2D CDV3 CENPE CENPF CES2 CETN3 CHAF1B CHI3L1 CHI3L2 CIRSR CKS1B CKS2 CLDN3 CLGN
COX5A CRABP1 CSE1L CSK CSRP2 CST6 CTNNA1 CX3CL1 CXCL9 CYC1 DAZAP2 DNAJC12 DNMT1 DUSP4 DUSP6 DYRK4 ECHDC1 ENAH EPHX2 ERBB2 ESR1 EXOSC9 EXT2 FABP7 FADD
FAM120A FAM222B FAM3B FAM3C FANCA FBL FEM1B FGF12 FIG4 FKBP11 FOLR1 FOXC1 FUBP1 FUCA1 GART GATA3 GATM GDI2 GLG1 GPSM1 GPSM2 GRB7 GSTK1 GSTM3 GSTP1
GSTT1 H1-0 H2AZ2 H3-3B HDAC2 HIPK2 HOXB6 HTATIP2 ID4 IFI6 IFITM1 IGBP1 IGFBP2 IL13RA1 IMPA2 INPP4B INSM1 IRF9 ISG20 KAT6A KDELR2 KDM5A KIF13B KIT LAMA3
LFNG LRP8 LSM1 MCM3 MFAP2 MIS18A MMP1 MMP7 MS4A1 MSH3 MTHFD1 MUC1 MUM1 MYB MYO6 N4BP2L2 NDUFA7 NFIB NINJ1 NME1 NME2P1 NMI NRIP1 OSTF1 PARD6A
PAXIP1 PCLAF PCM1 PCNA PDCD10 PDCD4 PDHA1 PDIA4 PDXDC1 PEX1 PGM1 PHB2 PHYH PIGT PLOD1 POPDC2 PPFIBP2 PPIF PPOX PPP2R5A PRAME PRAMEF14 PRKCI PRNP PSMC6
PTGER3 PTTG1 PUM3 RAB3A RAB3IP RBBP8 RBM8A RBX1 RCAN1 RCAN3 RFC4 RP11-129H15.2 RP11-30P6.2 RPA3 RPL11 RRAGA S1PR2 SALL2 SAR1B SDC1 SEC61G SEM1P1 SEMA3B SEMA3C SFRP1
SGCD SKP1 SLC39A6 SMAD2 SNRPD1 SOD2 SQOR SREBF1 SRPK1 SSR4 ST6GALNAC2 STARD3NL STAT1 STK24 SYT17 TARBP1 TCEAL1 TCF3 TFF3 TFRC TGFBR3 TLR5 TMEM126A TOP2A TOP2B
TOPBP1 TRAF4 TRIM24 TSG101 TTLL12 TYMS UBE2Z UCHL1 UTP18 VPS33A WDR26 WNK1 XBP1 XXBAC-BPG116M5.17 YIF1A ZBTB4 ZFHX4

Set: 16643655-306GenesList
Study: PMID:16643655
